Organism: Rattus norvegicus
Source: PathWhiz, Enrichment Map gene sets
Note: members projected from human orthologs

Genes (22):
Atf1, Casp2, Chuk, Cradd, Ikbkb, Ikbkg, Jun, Map2k3, Map2k4, Map2k6, Map2k7, Map3k1, Map4k2, Mapk14, Mapk8, Nfkb1, Nfkbia, Ripk1, Tank, Tnf, Tradd, Traf2

Pathway: TNF Stress Related Signaling
Identifier: PW064784
